Phenotype: vulval muscle variant
Species: Caenorhabditis elegans
Database: WormBase phenotype annotations
Description: Any variation in the progression of the sex-specific muscles in the hermaphrodite, over time, that are specialized for egg-laying compared to control. In C. elegans the contractions of the vulval muscles open the lips of the vulva to help in expelling an egg from the uterus (Wormatlas).
Identifier: WBPhenotype:0001314
Parent terms: is a hermaphrodite sex muscle development variant; is a anatomical phenotype
Child terms with annotated genes: vulval muscle extension variant (2)

Genes whose perturbation gives this phenotype (1):
- hlh-8 (Twist-related protein): (allele) WBPaper00036744

Further genes annotated to more specific terms (2):
unc-40 madd-2
